Organism: Macaca mulatta
Source: Gene Ontology annotations
Aspect: molecular function
Evidence codes: IBA biological aspect of ancestor

Genes annotated directly (1):
- NMB: enables, IBA

GO term: neuromedin B receptor binding
Binding to a neuromedin B receptor.
Identifier: GO:0031710
Parent terms: is a bombesin receptor binding
